Organism: Rattus norvegicus
Source: Gene Ontology annotations
Aspect: biological process
Evidence codes: IBA biological aspect of ancestor; IEA electronic annotation; ISO sequence orthology

Genes annotated directly (2):
- Arpin (actin-related protein 2/3 complex inhibitor): involved in, IEA; IBA; ISO
- Coro1a (coronin 1A): involved in, IEA; ISO

Further genes annotated to more specific terms (7):
Gmfb, Dnai3, Coro1b, Gmfg, Pick1, Hip1r, Ctnna2

GO term: negative regulation of actin nucleation
Any process that stops, prevents, or reduces the frequency, rate or extent of actin nucleation, the initial step in the formation of an actin filament in which actin monomers combine to form a new filament.
Identifier: GO:0051126
Synonyms: down regulation of actin nucleation; down-regulation of actin nucleation; downregulation of actin nucleation
Parent terms: is a regulation of actin nucleation; is a negative regulation of cytoskeleton organization; is a negative regulation of supramolecular fiber organization
Regulates: negatively regulates actin nucleation
Child terms with annotated genes: negative regulation of Arp2/3 complex-mediated actin nucleation (7)
